Organism: Macaca mulatta
Source: Gene Ontology annotations
Aspect: biological process
Evidence codes: IEA electronic annotation

Genes annotated directly (1):
- CCBE1 (collagen and calcium binding EGF domains 1): involved in, IEA

GO term: positive regulation of lymphangiogenesis
Any process that activates or increases the frequency, rate or extent of lymphangiogenesis.
Identifier: GO:1901492
Synonyms: positive regulation of lymph vessel formation; up regulation of lymph vessel formation; up regulation of lymphangiogenesis; up-regulation of lymph vessel formation; up-regulation of lymphangiogenesis; upregulation of lymph vessel formation
Parent terms: is a positive regulation of developmental process; is a regulation of lymphangiogenesis
Regulates: positively regulates lymphangiogenesis
